Organism: Rattus norvegicus
Source: MSigDB C2, Enrichment Map gene sets
Note: members projected from human orthologs

Genes (22):
Pik3cg, Mapk3, Sos1, Stat1, Bad, Stat5a, Jak2, Hras, Mapk8, Bcr, Map3k1, Jun, Fos, Grb2, Akt1, Raf1, Stat5b, Map2k4, Map2k1, Pik3r1, Crkl, Myc

Pathway: BIOCARTA_GLEEVEC_PATHWAY
